Organism: Mus musculus
Source: Rat Genome Database disease ontology annotations
Evidence codes: IAGP association of genotype and phenotype; IMP mutant phenotype; ISO sequence orthology

Genes annotated directly (49):
- Dhfr (dihydrofolate reductase): ISO from CTD PMID:17519396
- Bmal1 (basic helix-loop-helix ARNT like 1): ISO from CTD PMID:20200203
- Mapk3 (mitogen-activated protein kinase 3): ISO from CTD PMID:21177758
- Esr2 (estrogen receptor 2 (beta)): ISO from CTD PMID:23710174; ISO PMID:28520870
- Cebpa (CCAAT/enhancer binding protein alpha): ISO from CTD PMID:21177758
- Mapk1 (mitogen-activated protein kinase 1): ISO from CTD PMID:21177758
- Lep (leptin): ISO from CTD PMID:22265003
- Nr2f2 (nuclear receptor subfamily 2, group F, member 2): ISO from CTD PMID:17590085
- Esr1 (estrogen receptor 1 (alpha)): ISO from CTD PMID:23710174
- Ar (androgen receptor): ISO from CTD PMID:23710174
- Rnf212b (ring finger protein 212B): ISO from ClinVar PMID:25741868
- Smo (smoothened, frizzled class receptor): ISO from CTD PMID:28560483
- Mthfr (methylenetetrahydrofolate reductase): ISO from CTD PMID:16679164
- Nasp (nuclear autoantigenic sperm protein (histone-binding)): IMP PMID:19219058
- Fancc (Fanconi anemia, complementation group C): IMP PMID:8704201
- Hspa5 (heat shock protein family A (Hsp70) member 5): ISO PMID:22143970
- Cyp19a1 (cytochrome P450, family 19, subfamily a, polypeptide 1): ISO from CTD PMID:14684609
- Hsp90ab1 (heat shock protein 90 alpha (cytosolic), class B member 1): ISO PMID:19022436
- Prl (prolactin): ISO from CTD PMID:19531635
- Dnmt3b (DNA methyltransferase 3B): ISO from CTD PMID:34773530
- Pappa (pregnancy-associated plasma protein A): ISO from CTD PMID:20130263
- Lif (leukemia inhibitory factor): ISO from CTD PMID:23407384
- Afp (alpha fetoprotein): IMP PMID:12297623
- Odad3 (outer dynein arm docking complex subunit 3): ISO from ClinVar PMID:25741868
- Cd9 (CD9 antigen): IMP PMID:10634790
- Proc (protein C): ISO PMID:24189967
- Cyp17a1 (cytochrome P450, family 17, subfamily a, polypeptide 1): ISO from CTD PMID:18645707
- Cenpf (centromere protein F): ISO from ClinVar PMID:40885416
- Ccnb3 (cyclin B3): ISO from ClinVar PMID:37635245
- Tle6 (transducin-like enhancer of split 6): ISO from ClinVar PMID:25741868
- Cacna2d2 (calcium channel, voltage-dependent, alpha 2/delta subunit 2): ISO from CTD PMID:14660671
- Tsc2 (TSC complex subunit 2): IMP PMID:25189766
- Cebpb (CCAAT/enhancer binding protein beta): ISO from CTD PMID:21177758
- Adipor2 (adiponectin receptor 2): ISO from CTD PMID:22265003
- Fshb (follicle stimulating hormone beta): ISO from CTD PMID:8220432
- Gstm1 (glutathione S-transferase, mu 1): ISO PMID:25010410
- Ccn2 (cellular communication network factor 2): ISO from CTD PMID:21868453
- Lefty2 (left-right determination factor 2): ISO PMID:10902804
- Lepr (leptin receptor): ISO from CTD PMID:22265003
- Trp53 (transformation related protein 53): ISO from CTD PMID:22532853
- Bsg (basigin): IMP PMID:9559645
- Lhb (luteinizing hormone beta): ISO from CTD PMID:9457942
- Ahr (aryl-hydrocarbon receptor): ISO from CTD PMID:36029422
- Nr5a2 (nuclear receptor subfamily 5, group A, member 2): ISO from CTD PMID:17409375
- Htra2 (HtrA serine peptidase 2): IMP PMID:22976834
- Itga2 (integrin alpha 2): IAGP PMID:19146775
- Adipor1 (adiponectin receptor 1): ISO from CTD PMID:22265003
- Nr1i2 (nuclear receptor subfamily 1, group I, member 2): ISO from CTD PMID:23710174
- Mos (Mos proto-oncogene, serine/threonine kinase): ISO PMID:34779126

Further genes annotated to more specific terms (22):
- Astl (astacin like metalloendopeptidase)
- Btg4 (BTG anti-proliferation factor 4)
- Cdc20 (cell division cycle 20)
- Chek1 (checkpoint kinase 1)
- Fbxo43 (F-box protein 43)
- Kpna7 (karyopherin subunit alpha 7)
- Mei1 (meiotic double-stranded break formation protein 1)
- Nlrp2 (NLR family, pyrin domain containing 2)
- Nlrp5 (NLR family, pyrin domain containing 5)
- Pabpc1l (poly(A) binding protein, cytoplasmic 1-like)
- Padi6 (peptidyl arginine deiminase, type VI)
- Panx1 (pannexin 1)
- Patl2 (protein associated with topoisomerase II homolog 2 (yeast))
- Rec114 (REC114 meiotic recombination protein)
- Trip13 (thyroid hormone receptor interactor 13)
- Tuba1c (tubulin, alpha 1C)
- Tuba4a (tubulin, alpha 4A)
- Wee2 (WEE1 homolog 2 (S. pombe))
- Zfp36l2 (zinc finger protein 36, C3H type-like 2)
- Zp1 (zona pellucida glycoprotein 1)
- Zp2 (zona pellucida glycoprotein 2)
- Zp3 (zona pellucida glycoprotein 3)

Disease: Female Infertility
Diminished or absent ability of a female to achieve conception.
Identifier: DOID:9007456
Synonyms: Female Sterility; Female Subfertility; female sub-fertility; postpartum sterility
Parent terms: is a infertility
Child terms with annotated genes: oocyte/zygote/embryo maturation arrest 1 (2); oocyte/zygote/embryo maturation arrest 3 (2); oocyte/zygote/embryo maturation arrest 4 (1); oocyte/zygote/embryo maturation arrest 5 (1); oocyte/zygote/embryo maturation arrest 6 (2); oocyte/zygote/embryo maturation arrest 7 (1); oocyte/zygote/embryo maturation arrest 8 (1); oocyte/zygote/embryo maturation arrest 9 (1); oocyte/zygote/embryo maturation arrest 10 (1); oocyte/zygote/embryo maturation arrest 11 (1); oocyte/zygote/embryo maturation arrest 12 (1); oocyte/zygote/embryo maturation arrest 13 (1); oocyte/zygote/embryo maturation arrest 14 (1); oocyte/zygote/embryo maturation arrest 15 (1); oocyte/zygote/embryo maturation arrest 16 (1); oocyte/zygote/embryo maturation arrest 17 (1); oocyte/zygote/embryo maturation arrest 18 (1); oocyte/zygote/embryo maturation arrest 19 (1); oocyte/zygote/embryo maturation arrest 20 (1); oocyte/zygote/embryo maturation arrest 21 (1); oocyte/zygote/embryo maturation arrest 22 (1); oocyte/zygote/embryo maturation arrest 23 (1); oocyte/zygote/embryo maturation arrest 24 (1); oocyte/zygote/embryo maturation arrest 26 (1)
